Organism: Mus musculus
Source: MSigDB 2026.2.Mm, Mammalian Phenotype Ontology

Members (181):
Fosl2, G6pc1, Hapln1, Ifitm5, Pthlh, Idua, Gnptab, Nfix, Nlrp3, Ncdn, Adamts17, Spry2, Runx2, Mgp, Crtap, Fgf23, Evc, Slc26a2, Spin4, Opa3, Tmem263, Msx2, Ctsl, Csgalnact1, Fgf21,
Dusp6, Flnb, Casr, Matn1, Lgals3, Pkd1, Col11a1, Lep, Col11a2, Hdac4, Xylt1, Intu, Gli2, Slc35d1, Evc2, Galns, Tent5a, Snx10, Hspg2, Tcirg1, Sfrp2, Rgs10, Mmp13, Cilk1, Papss2,
Egr2, Zfp521, Mmp9, Clec2d, Cbs, Tm7sf2, Dym, Clec3b, Gulo, Tnfrsf11b, Chad, Ten1, Col2a1, Tnfsf11, Mitf, Cav1, Spred2, Gdf5, Kdm6b, Tle4, Snap25, Pth, Ext1, Mir140, Tnni2,
Poc1a, Prkcd, Tns3, Cyp27b1, Fgfr3, Fgf18, Pkdcc, Thrb, Pitx1, Slc4a4, Tnnt3, Bpnt2, Tmem53, Mbtps2, Matn3, Pth1r, Mmp14, Tshr, Pax8, Tnfrsf11a, Smarcal1, Vangl2, Csf1r, Src, Slc37a4,
Nos3, Arid5b, Smad3, P3h1, Fgfr2, Aktip, Slc35a3, Smpd3, Cdkn1c, Atf2, Chsy1, Adamts10, Itga10, Ebf1, Ihh, Gsn, Cant1, Glg1, Gusb, Col10a1, Lbr, Id4, Npr3, Nppc, Ctsk,
Fos, Alpl, Gsx1, Creb3l2, Scube2, Chst11, Sik3, Ebf2, Prkar1a, Ltbp3, Phex, Dnmt3a, Asah1, Comp, Prg4, Prrx1, Adamtsl2, Acp5, Kl, Ift80, Gpc6, Esr1, Csf1, Esr2, Fgfrl1,
Ccn2, Thra, Fam20c, Cemip, Ror2, Ggt1, Prkg2, Mex3c, Socs2, Asap1, Ptpn2, Dmp1, Kat6b, Irs1, Vdr, Lasp1, Ghr, Ddr2, Postn, Twsg1, B3glct, Npr2, Col27a1, Adam17, Slc10a7,
Slc39a13, Foxc1, Sox9, Igf1, Chd4, Arsb

Gene set: MP_ABNORMAL_EPIPHYSEAL_PLATE_MORPHOLOGY
any structural anomaly of the cartilaginous center of ossification on the bones permitting growth of the bone in both directions during development
Exact source: MP:0006395
